# Cataract congenital with microphthalmia

Organism: Homo sapiens
Source: Enrichr library Rare Diseases GeneRIF ARCHS4 Predictions
Set type: genes associated with a disease
Resource: https://www.ncbi.nlm.nih.gov/gene/about-generif

Genes (200):
POFUT2, LAMB2, VCL, ZNF609, UBR4, WDFY3, PDGFRB, HERC2, UGGT1, POGZ, ANKRD11, PCNX1, NFAT5, AMOTL2, ATP2B4, MTOR, BMPR2, MCM3AP, HMGXB3, FSTL1, SPEN, MTCL2, NCKAP5L, ARHGAP35, PALLD,
GPC1, CNOT12, RABGAP1, LAMC1, CLIP1, SYDE1, CD248, USP24, MED13L, ASAP1, PARVA, CDC42BPB, CAMSAP2, CREBBP, SLK, BICD2, COL6A1, ZNF469, TRRAP, ANKRD52, ADGRA2, NFE2L1, DLG5, KDM5C, EPG5,
SAMD4A, SETD7, MARVELD1, BMP1, MRC2, SLC12A4, KAT6A, LATS2, ANKLE2, COL6A3, SUPT6H, NFATC4, MXRA7, IQGAP1, DIP2B, ITGB1, MACF1, HDLBP, LRRFIP2, KMT2A, SP1, CDH11, CALD1, SRGAP2, BOD1L1,
COL5A2, KIF13A, RPTOR, SNX25, ARHGEF17, PIP5K1A, ITPRIPL2, SSC5D, BRWD1, PRRC2B, DYNC1H1, LOXL2, MAP4K4, KIRREL1, NDST1, LRRC17, FKBP9, FNIP1, TIMP2, TPM2, SCARF2, HYCC2, ADAMTS12, SELENON, DENND5A,
LAMB1, CTIF, MAN2B2, COL4A2, ARHGEF11, LAMA4, DDR2, NCOR2, FOXC1, LRP1, AFF4, EAF1, URB1, WDR26, EFCAB7, RHOQ, IGF2R, ADAMTS2, COL12A1, EFEMP2, COL8A2, MYH9, BRD2, HECTD4, CITED2,
CDC42BPA, RANBP2, FRMD6, ANKRD17, COL5A1, TOMM70, SMURF1, FN1, ATN1, AFAP1, HEG1, RNF169, ARHGEF12, MECP2, TMTC1, FBN1, SH3BP4, TRIP12, SCAF8, GSK3B, SRRM2, MAP4, COL16A1, SH3PXD2B, ADAMTS1,
COL1A1, UBR3, SASH1, ERC1, NSD1, MPRIP, AMOTL1, GPR107, RAI1, GOLGA3, EVC, EXT1, PICALM, CKAP4, CSNK1E, PEAK1, DST, GAS1, PTPN14, SERPINH1, EP300, ACTN1, ZNF621, TEAD1, SRCAP,
DICER1, TRIO, NUFIP2, ALDH1L2, INPPL1, PRRX1, FLNA, CRIM1, GBF1, LARP1, KIAA1549L, WNK1, SMARCD3, NOTCH2, GARRE1, ABL1, RAI14, HS6ST3, HUWE1, FKBP10, MYOF, CD276, SMAD6, SH3PXD2A, FAM120B
